Relations of Homo sapiens MYOM3 in MSigDB transcription factor motif sets, through Pathway Commons

MYOM3 has its expression controlled by ESRRA; MYOD1; NR3C1; SF1; TCF3.